# normal mitotic DNA damage checkpoint during cellular response to UV

Organism: Schizosaccharomyces pombe
Source: PomBase single-locus phenotype annotations

A cell cycle checkpoint phenotype in which any mitotic DNA damage checkpoint is normal (i.e. indistinguishable from wild type) when the cell is exposed to ultraviolet light. A DNA damage checkpoint normally regulates progression through the cell cycle in response to DNA damage.

Genes whose perturbation gives this phenotype (9):
- pdp1 (PWWP domain protein Pdp1): pdp1-F94A (amino_acid_mutation, Endogenous, western blot used in manual assertion) PMID:19250904; pdp1-W66A (amino_acid_mutation, Endogenous, western blot used in manual assertion) PMID:19250904
- chk1 (protein kinase Chk1): chk1-2 (amino_acid_mutation, Not assayed or wild type, microscopy) PMID:9135148; chk1-T323A (amino_acid_mutation, Not assayed or wild type, microscopy) PMID:11553781; chk1-S494A (amino_acid_mutation, Not assayed or wild type, microscopy) PMID:11553781; 3 more
- cut2 (securin cut2): cut2-EA2 (amino_acid_mutation, Not assayed or wild type, cell growth assay) PMID:15329725
- rev3 (DNA polymerase zeta catalytic subunit Rev3): rev3delta (deletion, microscopy) PMID:20404181
- rev1 (deoxycytidyl transferase Rev1): rev1delta (deletion, microscopy) PMID:20404181
- rqh1 (RecQ type DNA helicase Rqh1): rqh1delta (deletion, cell growth assay) PMID:12724426
- mis4 (adherin Mis4): mis4-242 (amino_acid_mutation, Not assayed or wild type, microscopy) PMID:9808627
- cdc2 (cyclin-dependent protein kinase Cdk1/Cdc2): cdc2-T14A (amino_acid_mutation, Not assayed or wild type, microscopy) PMID:7626804
- ssb1 (DNA replication factor A subunit Ssb1): ssb1-R339H (amino_acid_mutation, Not assayed or wild type, Other) PMID:9111307

Further genes annotated to more specific terms (1):
- mre11 (Mre11 nuclease)

Identifier: FYPO:0002102
Synonyms: normal DNA damage checkpoint during cellular response to UV during mitotic cell cycle; normal mitotic DNA damage checkpoint activation during cellular response to UV; normal mitotic DNA damage checkpoint during cellular response to ultraviolet light; normal mitotic DNA damage checkpoint during cellular response to UV during vegetative growth
Parent terms: is a normal mitotic DNA damage checkpoint; is a normal mitotic cell cycle regulation during cellular response to UV
Child terms with annotated genes: normal mitotic G2 DNA damage checkpoint during cellular response to UV (4)
